B Cell Receptor Signaling Pathway
Homo sapiens, miEAA, miRPathDB WikiPathways mature

microRNAs (108):
- hsa-miR-126-3p
- hsa-miR-654-3p
- hsa-miR-4680-3p
- hsa-miR-125b-5p
- hsa-miR-365a-3p
- hsa-miR-496
- hsa-miR-15b-5p
- hsa-miR-3064-3p
- hsa-miR-26a-1-3p
- hsa-miR-29a-3p
- hsa-miR-6826-5p
- hsa-miR-494-3p
- hsa-miR-145-5p
- hsa-miR-127-3p
- hsa-miR-185-5p
- hsa-miR-214-3p
- hsa-miR-497-5p
- hsa-miR-1183
- hsa-miR-433-3p
- hsa-miR-466
- hsa-miR-4643
- hsa-miR-585-3p
- hsa-miR-7-5p
- hsa-miR-7973
- hsa-miR-132-3p
- hsa-miR-1199-3p
- hsa-miR-503-5p
- hsa-miR-4524b-5p
- hsa-miR-378a-3p
- hsa-miR-4789-5p
- hsa-miR-541-5p
- hsa-miR-381-3p
- hsa-miR-1255b-5p
- hsa-miR-5572
- hsa-miR-6846-3p
- hsa-miR-300
- hsa-miR-548au-3p
- hsa-miR-101-3p
- hsa-miR-6857-5p
- hsa-miR-346
- hsa-miR-142-5p
- hsa-miR-875-5p
- hsa-miR-4789-3p
- hsa-miR-224-5p
- hsa-miR-6813-5p
- hsa-miR-33a-5p
- hsa-miR-196b-3p
- hsa-miR-34c-3p
- hsa-miR-125a-5p
- hsa-miR-196b-5p
- hsa-miR-4288
- hsa-miR-2110
- hsa-miR-1268a
- hsa-miR-33b-5p
- hsa-miR-668-3p
- hsa-miR-329-3p
- hsa-miR-34a-5p
- hsa-miR-625-3p
- hsa-miR-1268b
- hsa-let-7f-2-3p
- hsa-miR-574-3p
- hsa-miR-29b-3p
- hsa-miR-6859-3p
- hsa-miR-200b-3p
- hsa-miR-425-5p
- hsa-miR-6503-5p
- hsa-miR-135a-5p
- hsa-miR-184
- hsa-miR-21-5p
- hsa-miR-141-3p
- hsa-miR-200a-3p
- hsa-miR-9-3p
- hsa-miR-3134
- hsa-miR-199a-5p
- hsa-miR-4632-3p
- hsa-miR-451a
- hsa-miR-429
- hsa-miR-203a-3p
- hsa-miR-499a-3p
- hsa-miR-4527
- hsa-miR-632
- hsa-miR-195-5p
- hsa-miR-3927-5p
- hsa-miR-34b-5p
- hsa-miR-223-3p
- hsa-miR-4259
- hsa-miR-1208
- hsa-miR-6789-5p
- hsa-miR-2054
- hsa-miR-582-5p
- hsa-miR-135b-5p
- hsa-miR-409-3p
- hsa-miR-19a-3p
- hsa-miR-155-5p
- hsa-miR-3157-5p
- hsa-miR-339-3p
- hsa-miR-23b-3p
- hsa-miR-1255a
- hsa-miR-200c-3p
- hsa-miR-4261
- hsa-miR-139-5p
- hsa-miR-4524a-5p
- hsa-miR-30c-5p
- hsa-miR-6085
- hsa-miR-371b-3p
- hsa-miR-15a-5p
- hsa-miR-424-5p
- hsa-miR-143-3p
